gastrointestinal system cancer
Rattus norvegicus, Rat Genome Database disease ontology annotations

An organ system cancer located in gastrointestinal tract that is manifested in organs of the gastrointestinal system.

Identifier: DOID:3119
Synonyms: cancer of digestive system; cancer of gastrointestinal tract; cancer of the digestive system; cancer of the gastrointestinal tract; digestive system cancer; digestive system cancers
Parent terms: is a organ system cancer; is a Gastrointestinal Neoplasms
Child terms with annotated genes: gastrointestinal carcinoma (4); pharynx cancer (175); hepatobiliary system cancer (6418); gastroesophageal cancer (2); intestinal cancer (4203); stomach cancer (6372); esophageal cancer (5537); oral cavity cancer (141); gastrointestinal lymphoma (3); gastrointestinal stromal tumor (82)
Further genes annotated only to more specific terms: 11403
Evidence codes: ISO sequence orthology

Genes annotated directly (2):
- Ces1d (carboxylesterase 1D): disease progression, ISO PMID:33586000
- Smad4 (SMAD family member 4): ISO PMID:25389115
